BRD4 (bromodomain containing 4) (part 3 of 18)
Homo sapiens, GTRD 20.06

Method: at least one ChIP-seq meta-cluster of the factor in the promoter, -1000 to +100 bp from the transcription start site

Bound genes, continued:
MTCO1P40, AP006748.1, ZNF709, ENSG00000264575, DNAJC11, RN7SL385P, PGAM1P5, RN7SL569P, ENSG00000258077, LOC101928392, AP001266.1, LINC02241, AL157938.2, GALNT12, ENSG00000239432, IMP3, VPS33B, TOR2A, ENSG00000248696, ZNF561-AS1, DMTF1-AS1, TBCA, AC242988.1, ENSG00000230138, ENSG00000233531,
RN7SKP13, TTLL11-IT1, HTR4, ENSG00000247324, MIR6798, AC005225.1, SNORD14C, SAR1B, LOC100421465, F5, RNU6-932P, RNU6-564P, TMEM183AP2, PUS1, WBP1, TRIM23, CHRM5, ENSG00000250244, GALNT7-DT, ENSG00000248578, CTAGE16P, SNX12, ENSG00000269941, CHST11, B3GNT8,
FTH1P2, ENSG00000234232, MYO9B, ENSG00000254594, ENSG00000273712, AC004597.1, ARMC12, ENSG00000256879, TESPA1, SOWAHB, GLI2, RASSF7, DCAF8L1, CNPY3, MRPS33, DPY19L3, DDI2, BEX1, ABHD5, IZUMO3, PHYKPL, RELA, PNPLA8, RNA5SP276, ENSG00000278897,
AC099550.1, ENSG00000280362, ATG9A, ENSG00000220734, ABCF1, S1PR5, LINC01589, AL356311.1, RPSAP31, SYT11, ENSG00000263179, MAN1A1, SAXO3, ENSG00000145391, EIF3G, EN1, ZNF551, AL389889.1, NUP205, ENSG00000231005, ENSG00000272931, ENSG00000230899, ENSG00000279996, ZFP82, ENSG00000249189,
SNORD115-1, FMNL2, ADORA1, ENSG00000213117, TSFM, LOC107986208, ENSG00000218502, AC093802.2, LOC124900398, ENSG00000278419, CALB1, EPN2-AS1, POU2F1, ENSG00000279069, CD160, Telomerase-vert, ENSG00000276490, AL445183.1, ENSG00000265298, ZCCHC12, ENSG00000283229, ENSG00000253631, NMNAT3, AC122688.2, AL512306.3,
LINC00557, EEIG1, RPL7AP82, LOC100128362, CDX1, PCGEM1, ENSG00000231837, H2AC6, RN7SL1, LNCTAM34A, QSER1, AC024075.1, AC025437.1, COX8A, ENSG00000271163, PCOTH, RFX8, ERG28, ENSG00000280198, ENSG00000255293, ENSG00000248415, ENSG00000224887, IL38, RBMS2, AC098934.4,
EHMT2, BOD1L1, CD8B, ENSG00000217585, FLRT3, ENSG00000224217, TLCD2, RNU6-1297P, SYCN, LOC100128293, ENSG00000227653, LINC00339, ENSG00000244743, RPS20, AGPAT2, LOC100420839, ABHD15, PSME2P1, ABHD3, SGO1P1, ENSG00000250349, ARNT2-DT, POLL, MIR6777, RN7SL482P,
ENSG00000232369, FBXO24, TRAJ50, KIF3B, OSBPL3, MIR877, TRAJ33, C19orf81, RNU6-864P, ILKAP, ENSG00000254860, HIF1A-AS3, ENSG00000230157, ENSG00000229519, AC004543.1, CDK20, LINC00562, POGZ, AC093732.2, CRYZL2P, LINC02212, SIRT2, AP001107.4, SCN1A, COMT,
GALM, PLA2G2C, KNG1, ENSG00000227660, RNU6-559P, ENSG00000273596, RABL2A, RNU6-890P, LOC124904640, CD80, BICRAL, MIR3661, LOC101927993, AADACL3, FXYD6-FXYD2, PSMA5, RUFY3, ENSG00000242990, AC008735.4, MYH14, XRN1, ATRNL1, EIF2AK3, HS6ST2, MALT1-AS1,
SMIM14, LOC100419512, AL590560.2, RN7SL2, TSEN54, RPL6P12, AC098679.1, RNU6-11P, ENSG00000230533, ENSG00000282870, CACNA1G-AS1, ENSG00000266707, LYRM7, MAS1, ZBTB42, CACNA1B-AS2, ERLN, GPR160, DTX1, GPRACR, ENSG00000213046, TMEM50B, RALYL, INSL5, MPP3,
ENSG00000260519, TMEM252-DT, TSPAN8, AC015795.1, ENSG00000223962, ENSG00000228450, OR13K1P, MIR6784, LYPD4, PUS3, F10, ENSG00000230718, GCOM1, CSRNP1, ADGRL2, RNU6-937P, NDUFB10P2, AC067817.2, NAA38, RNU1-32P, NUDT6, ENSG00000228663, RNF112, ENSG00000256630, AC018814.1,
POM121L12, LINC03014, ENSG00000215110, ATP6V0A1, ENSG00000255136, ENSG00000273763, PPME1, KRTAP22-1, C1orf122, C5orf63, USP40, MAP4K3, ICE2P2, LANCL3, MIR6740, ENSG00000266718, ZNF365, ENSG00000253182, TEX35, OR9A4, RPS27L, ITGA2-AS1, CEP85L, IER3IP1, MAJIN,
LOC107987014, CFAP184, MLST8, PARL, AC022523.1, TGFBR3, AC096536.2, DCN, ENSG00000274344, LGMN, AL136361.1, GYG2P2, RNA5SP85, CYP4F12, ZNF837, LINC03041, GRIA4, NAA40, SCARNA1, ENSG00000226875, ENSG00000269839, AL354811.1, HSD17B13, ENSG00000249264, C9orf153,
DTX2P1-UPK3BP1-PMS2P11, MAF1, VWA7, TMEM106A, ABHD16A, IRF2, TMPRSS11B, PAAF1, PCP4L1, EHF, ENSG00000272442, HDGFL3, AL049775.2, RNU7-63P, MIR6879, MAML2, AC087071.2, GPR45, LOC124900476, MAN2B1, MRPL53, OR5AU1, MIR4672, WWC2-AS1, AC027763.2,
FSTL4, TJAP1, AC096642.1, LINC01191, AL355312.2, DYNC2I1, ENSG00000268614, SYCP2, SLC6A20, SNORD84, ENSG00000282218, MKRN2OS, CHST4, ENSG00000279719, ENSG00000211643, ENSG00000248173, ENSG00000249359, ENSG00000226239, ENSG00000276940, ENSG00000204121, AC105046.1, AL031593.1, ENSG00000266013, RN7SL269P, AC106028.2,
IFNL4P1, KLHL38, TMEM221, GPR108, UGT2B7, OR10T2, ENSG00000283189, ENSG00000271395, COL10A1, FAM186A, LOC128071543, LIAT1, ENSG00000260285, ENSG00000216740, ENSG00000224490, ENSG00000279339, ENSG00000255339, CRIP3, IGKV1-16, ENSG00000280037, AC007527.1, ENSG00000279887, RN7SKP253, PKN2, E4F1,
BID, TBP, PELO-AS1, MGC16275, AC055720.1, AL121820.2, LOC124903931, RNU6-662P, ENSG00000280022, AC090023.2, SEPTIN6, FAM225A, MTND6P4, GGNBP2, AC068014.1, ENSG00000250910, PSMC1P7, ENSG00000223575, CHRND, STOM, USP5, PPP2R3A, ENSG00000239544, LRRC63, LDHD,
SPON1, SOX21, ZNF559, C8orf33, NR3C1, AC006262.3, RNU7-116P, DNMBP-AS1, ENSG00000234617, MCC, ENSG00000248884, SLC25A2, SYNCRIPP1, LINC00869, ENSG00000215351, CDK5R1, RNU4-15P, SNX33, ENSG00000224680, P2RY2, POTEC, ASAP1-IT2, IGHVII-49-1, WEE1, LOC124906135,
RNU5E-9P, BOLA1, P2RY1, ENSG00000226212, SNORA48B, ENSG00000224136, AC091729.2, AC009041.3, BAAT, MX1, ENSG00000283663, CYFIP2, CYP26C1, MIR7161, AC091212.1, IRX1, RNU6-1175P, MIR17HG, ENSG00000241073, RBM47-AS1, ENSG00000268282, FLT1, TRBV12-4, ATP11A, AF111169.3,
KRTCAP2, FOSL2-AS1, MTHFR, PRKAR2A-AS1, LINC00654, TAF10, ENSG00000269519, CAPN9-AS1, CDK7, ENSG00000224672, ENSG00000266933, TRIM65, SPTLC2, PTPN21, RNA5SP476, ENSG00000226853, MIR181D, TCIM, ENSG00000225712, ENSG00000260326, ENSG00000278102, ENSG00000253355, ARRB2, SLC30A3, DDAH1,
RN7SL28P, CALCOCO1, ENSG00000224547, MIR3646, SNORD114-18, ZNF594-DT, ZNF426, ENSG00000216811, HLA-DRA, USP33, ENSG00000241067, AC068870.1, U2SURP-AS1, ENSG00000230005, RPL12P40, AC005332.4, SLC9C1, ENSG00000266575, CUL4A, ENSG00000258809, ENSG00000275981, LINC01979, TYRO3, ITIH3, VIPAS39,
RASSF4, EIF1AXP2, HOXC10, ENSG00000228143, MIR3141, AL023806.1, PITX3, ENSG00000213137, STK35, AL031280.1, ADGRF5P1, TXNDC5, GTF2F1, MIR4530, AC106791.2, KRT18P31, RNU1-109P, SLC8A3, LINC01653, LINC01275, LOC100419641, AC003986.2, ENSG00000276609, ENSG00000272523, RAB6A,
SRRM1, AC078846.1, AC016907.2, RBM39P1, AC092810.3, RN7SKP259, RBBP4P2, SYAP1, PSMB5, CACNA2D3, ENSG00000230122, RPL18AP15, GPATCH8, HLA-DQB2, LOC339966, MIR425, LINC01038, ZNF217, DKK1, ARL13A, BIN2, LOC100130861, TRPS1, LOC100422549, AC034229.3,
TTC9B, ENSG00000253720, NUP54, COX6B1, MIR1343, RECQL4, HNRNPA3P9, ENSG00000280959, ITIH4, MCUR1-AS1, ZNF385D-AS1, ENSG00000254088, ENSG00000283695, RPL21P10, SNORD116-22, SCYL2, RNU1-8P, CYP27A1, COL14A1, ENSG00000239801, MIR662, FBN2, MTHFD2, TSR1, APLN,
ENSG00000274468, ANO10, FAM161B, NACC1, FBP1, AL451070.1, ENSG00000233387, TMEM39B, SH2D3A, LINC01376, RNU6-1073P, IQGAP1, NKX1-1, WBP1LP1, RNVU1-6, VN1R25P, MIR128-1, LOC124900460, ENSG00000232090, RNU6-105P, RNA5SP438, SERPINA2, ENSG00000251396, AL109930.1, BACH2,
NDUFA3P2, RPS2P32, IGLV11-55, RN7SL322P, RNU7-113P, CAMKK1, AL049612.1, ACOX2, ENSG00000254779, CASP10, SHQ1, TRBV8-1, ENSG00000265883, RNA5SP141, ENSG00000184303, H2BC9, CLCN5, GTF2A1L, KAT8, AC110011.1, ENSG00000256708, GCATP1, HMGB3P26, MFN1P1, AL512604.3,
SOX5-AS1, LOC100421122, ENSG00000225407, ABCG1, RNF139, PRLH, ENSG00000259251, LINC02642, AC040963.1, CDK5R2, LMBRD1, Z83818.2, SLC31A2, AL672277.1, ADTRP, LINC02048, FLRT1, VWA8-AS1, ENSG00000222343, RNU6-1196P, SOD1P3, ACSL6, ENSG00000275210, AC092620.2, MIR4520-1,
ENSG00000259341, ENSG00000213036, VTN, MIR331, AC005856.1, MTCH2P3, ZIC1, AC005261.3, NMRK1, ENSG00000259054, RNY4P23, RPL21P129, ENSG00000259717, AC091179.1, RN7SKP244, DCAF4L2, SUSD4, ENSG00000250496, WHAMM, ENSG00000237351, RNU6-1238P, AP001972.2, ZNF879, EPHA10, PDCD6IPP1,
RNA5SP74, ANKRD36C, TTC28, ENSG00000234703, AC022400.4, LOC105374780, ALKBH8, ENSG00000214027, FANCD2P2, AC016738.1, AC020703.1, ENSG00000237982, TVP23C, ENSG00000275134, LINC01276, LINC00974, SLC12A7, ENSG00000236244, ARHGEF40, C16orf95-DT, ZNF570, MS4A5, AC096586.1, MT-TH, ENSG00000259655,
LOC101926908, CROT, EPCIP-AS1, ENSG00000253049, IFNGR2, OR4A16, MTERF2, ENSG00000282978, ENSG00000266079, ENSG00000244649, AP006259.1, SNORD115-20, TP63, IFNAR2-IL10RB, TOP3B, SNORD22, IGHD, ADM2, PASD1, CALCA, RNU6-670P, RNA5SP78, AL034374.1, GTF2IP1, ENSG00000254045,
AC109471.1, AC012467.1, MIR190B, LARP1BP1, ENSG00000271707, RNA5SP325, SCO1, AL354956.1, MPG, ENSG00000235411, PDC, MYO1H, ZNF768, AC007405.2, TRAJ39, RNU6-685P, AC080075.1, IGFL3, NXPH1, ENSG00000257545, RNU6-436P, AL109976.1, LINC01742, ENSG00000241572, NCR3LG1,
AC009113.2, ENSG00000238223, ENSG00000215237, ENSG00000248539, ATP6V1A, GAS6, MUC12, APBB3, ENSG00000223433, ENSG00000228872, TMEM169, CWC27, NR5A1, ENSG00000236811, DGKH, PLD2, ITGB5, RNU6-5P, ENSG00000268279, CT45A1, ZNF610, ZNF235, ENSG00000231398, PAX8, SKA1,
ENSG00000253590, LINC01811, ENSG00000267360, ENSG00000224043, AP001033.2, ADAMTS7P4, DHDH, ADAM19, TNXB, EEF1GP7, OTOP3, AL110115.1, OR2M5, AC084855.1, AC093677.2, SERPINA12, ENSG00000228360, ENSG00000249006, KYAT3, KRT18P39, MIR1284, NRAL, GRIN2A, CCDC184, SMIM33,
EFCC1, KAT7, RBKS, RAB34, UPK2, BORCS6, ENSG00000225275, AC013762.1, ARHGEF33, MIR3155A, AL162386.2, NKX2-6, RNU6-715P, LOC124904039, ENSG00000168746, ENSG00000213409, ENSG00000260000, PEX5L, ATP6V0A2, RNU4ATAC, RNU6-1129P, CNTN4, ITM2B, AC022447.5, ENSG00000227173,
ENSG00000145979, GALNT3, KATNAL1, LRRC39, CFAP20DC-AS1, FRMD3-AS1, EIF4G3, AC092265.1, AL360268.2, CYP20A1, TXNDC17, ENSG00000270484, ENSG00000278864, SNRPB, ENSG00000253299, SNORD100, PHYHIPL, RNU6-611P, IGLC7, AL359752.1, AL163953.1, PGD, MIR4747, AC073321.1, LOC105375888,
MSANTD2, ENSG00000254755, ENSG00000266913, MCFD2-AS1, RNA5SP309, B3GNT5, RNU4-70P, ATG4A, RNU6-291P, TPD52L1, LEMD2, GPR158, SEMG1, ZNF576, IVD, RP9, PRXL2C, ELSPBP1, ENSG00000227295, ENSG00000227905, ABCC1, LINC02709, LTV1, COX7A2, EFTUD2,
ANKRD33B, ENSG00000213205, TOR1AIP1, AC015908.3, SPEM2, DPYSL2, ENSG00000235044, ENSG00000232298, BNIP2, CCDC71, ENSG00000273291, MTATP6P17, ENSG00000277878, RPS24P4, ENSG00000237263, PGAM1P13, SYVN1, MIR154, MPZ, MIR4644, LOC124900577, DPYS, RNU7-134P, LOC124903422, LOC100420707,
BHLHE40-AS1, ATL3, ENSG00000279244, MMP20-AS1, RN7SKP44, AL132657.1, BMI1P1, LINC01947, FRS2, MTPAP, MIR379, RNA5SP278, SNX2P1, ENSG00000279789, ENSG00000234159, TRIM73, ATP2B1, SLC1A2-AS2, HSD3B1, ENSG00000268685, MORN1, TNNT1, OR7E155P, GAL, AC124312.5,
ENSG00000233099, PPP1R12C, ENSG00000273658, ENSG00000237163, CDC16, CKS1B, GPR85, ENSG00000279584, STT3A, LOC107986400, ENSG00000245468, CR936218.1, LRP4, LINC00494, AC004920.1, MEIKIN, MIR766, CARD6, MIR6068, ENSG00000182531, FCF1P5, ENSG00000276302, RN7SKP242, ZNF747, UBBP4,
ENSG00000260347, MIR200B, MAPK9-DT, UCP3, ZNF606, OLFM3, ZSCAN26, ENSG00000250826, CDC42BPG, BCDIN3D-AS1, TPPP2, HOXA1, RNU4-91P, ENSG00000248955, G2E3-AS1, MED28-DT, AP3M1, BRAT1, DNAH7, OPN1SW, OR5AC4P, TTTY14, ARHGAP12, IFITM9P, TSHR,
KIAA1614, DDX27, RNU6-406P, RAD51AP1, ENSG00000248751, RNA5SP130, ENSG00000253819, MIR5696, C6orf132, AC144450.1, ABCC4, RNU4-31P, ENSG00000281974, RN7SL376P, GAS7, DRAXIN, RN7SKP196, LINC02809, ENSG00000249916, RPS2P15, ENSG00000270927, ARHGAP5, RBM12B-DT, ENSG00000177855, ENSG00000278621,
ENSG00000227118, ENSG00000253213, ENSG00000251516, RNU6-1006P, ENSG00000240708, AC005972.3, AC012615.1, RBM17, NAIF1, RNA5SP207, TOGARAM2, STK11IP, MSANTD3, ECM1, AC008761.1, CEP83-DT, MRPL22, ENSG00000272281, PRPF38A, PCDH17, ENSG00000250162, WDR83OS, SRPK1, AC064805.1, AC084082.1,
TMSB15A, AC100793.2, COL4A2-AS2, AC012055.1, RSBN1L, AC008937.1, TMED3, ENSG00000237938, LINC01364, ENSG00000251775, ZNF764, ENSG00000240006, TXNDC2, RNU6-1320P, MMP23B, ARL15, AC108721.1, LOC101927702, ENSG00000278915, RNA5SP479, PROK1, TRIM45, ENSG00000275033, LINC00703, DDX24,
ENSG00000279606, CGB1, LINC01231, JARID2, ENSG00000125899, ENSG00000279202, DFFB, DDC, ENSG00000279942, ATXN7L3, RNA5SP100, LOC101928893, AC074135.2, RNU4-78P, ZSCAN5A, ENSG00000226363, MAHAC, ENSG00000257327, ENSG00000254182, ENSG00000265028, PRR36, KIF2C, ADRA1D, ENSG00000227702, LANCL2,
LINC01153, ANK3, AC125494.2, ENSG00000223669, ENSG00000236505, AC078789.1, MOXD1, LINC02671, PCDHA11, ENSG00000251635, NAA50P2, TBXA2R, FOXR1, AC007923.4, PIK3IP1, RERG, BEAN1, PGA3, CHMP1AP1, KIF9, SAMMSON, ENSG00000270405, LHX1-DT, GK, ENSG00000259088,
ENSG00000188828, RNA5SP340, IGKV2-30, LINC02377, SNORD58B, FNDC11, RPL37P17, SLC38A12, AL354824.1, ABCC3, LOC441179, AXDND1, CDC25C, ENSG00000259869, ENSG00000213133, ENSG00000218749, FOXP1-AS1, ARPC5, PPP4R3B-DT, DYNLT4, BMPR1B, ENSG00000237758, FP325330.2, TYW3, SLC25A12,
RNU6-1222P, MYO15B, MIR3187, ENSG00000229413, ENSG00000261810, AQP4, LOC100422287, ENSG00000275361, ENSG00000280392, RBM48, SCARNA11, C6orf58, THBS4-AS1, AC018616.1, RMP24, PEX39, EIF1B, GMIP, EP300-AS1, ENSG00000278877, RNU6-306P, NDC1, RUSC2, AL358876.2, MYBBP1A,
ENSG00000225879, ENSG00000234379, AC098828.2, Z83843.1, TRAV4, USP2, SNORD30, COL25A1-DT, ENSG00000240761, JMJD7-PLA2G4B, RNU6-339P, KRT19P2, ITGB1BP1, ENSG00000257924, TRIML1, TTC3, SACK1G, ENSG00000259615, HDAC7, ENSG00000253908, ENSG00000276763, LDLR, PALB2, AC136628.1, RNA5SP308,
AC009852.1, NOL8, VIRMA, CFAP52, ENSG00000261666, AC012038.1, TMED8, GSTM1, SLC39A10, PSMD12, TMEM134, KLF14, ENSG00000261437, AC079248.1, ENSG00000227492, NGRN, EPC1-AS1, AL136982.2, AC026719.1, AC015726.1, ENSG00000260797, ENSG00000236852, ENSG00000235469, ZUP1, AC007333.1,
ENSG00000279068, SPATA25, AC025257.1, OSTCP3, PCSK6, ENSG00000270889, ABCB6, MTARC1, AL117335.1, HEATR4, ENSG00000269514, ENSG00000270411, MIR3171, AC080013.6, LOC102724511, CHMP3, ENSG00000234509, TMEM33, CIMAP1A, KBTBD7, AC008897.3, PAGE4, ANGPTL4, ENSG00000279275, ANKRD12,
ENSG00000242741, AP001157.1, ENSG00000279526, NAP1L4P3, AL139807.1, ENSG00000198948, IPO9, ATR, DELEC1, LINC00434, DORIP1, ENSG00000267552, ENSG00000237417, ENSG00000254762, MRPL2, ENSG00000236456, SLC25A6P3, EDA, ENSG00000248192, TMEM201, NPPA, YPEL3, RSAD2, HLA-DOB, UBL7,
SLIT2, PFKP-DT, HERC2P3, RNU7-154P, RN7SL361P, RBPJL, ALB, RBP7, ENSG00000266009, ENSG00000276229, COQ2, LCN1P1, CYP7B1, AC111149.2, LINC01582, TP53I13, MIR4308, IPO7, HAMP, AIF1L, TBL3, PHYHD1, CDH20, COPZ2, AC046195.2,
SLC25A32, MIR297, SLC7A8, RANGAP1, ENSG00000281941, DCPH1, AL355482.1, RGS4, NDUFS7, ENSG00000179899, ARMC1, ENSG00000235677, C22orf15, UGT1A9, LOC105371887, ENSG00000253853, GLOD4, STAT5A, RNU6ATAC, USP17L7, GTPBP8, GATD1-DT, SNHG15, LINC00376, PLS1,
SRP68, LINC02010, DIRAS3, LINC01267, ENSG00000249360, RPS12P18, ITGB6, MIR5586, FAHD1, TSPYL5, LCMT2, TRAJ8, KRT18P16, TMIGD3, RCC1, ENSG00000257954, TMBIM1, RPL18AP2, SLC5A9, ENSG00000264689, ENSG00000253047, RNU6-1050P, ERICH1, ABI1, BAG4,
AC092916.1, ENSG00000259562, AC108462.1, ENSG00000248577, PVR, RNU1-23P, VAPB, ENSG00000279611, ENSG00000272677, RNU6-221P, ENSG00000199523, ENSG00000237668, MIR6790, USE1, SLC9A8, TMEM47, XYLT2, KICS2, ENSG00000229331, KIF3C, AL138895.1, LOC100287808, ENSG00000279840, CPXM2, PODXL2,
SNORA70J, CDH16, SEMA3E, AL031595.2, ENSG00000254314, METTL15, PPIAP68, ENSG00000267623, POLR3G, PCGF3, SNORD99, SNRNP40, LINC00662, MPO, TRIM47, DIABLO, PIGZ, FGF1, GNL1, FAM53B, CHKB-DT, AC137936.1, ENSG00000230051, MIR6767, AC010907.2,
MIR3678, ENSG00000122043, CNMD, AP000897.1, AL160291.1, RPL21P122, RAET1L, FBXW8, AL844908.1, UNC50, AL360181.4, ENSG00000258983, SCN3B, RPGRIP1, RBM3, RPS18P13, RNU6-485P, LOC105371735, ENSG00000236105, ENSG00000228295, RPL31P11, ENSG00000158169, MIDN, SLC16A1, THOP1,
AL731563.2, CDC50B, FAM86C1P, ENSG00000267920, CTSH, ENSG00000257920, NFKB1, AL035045.1, AL662884.1, LINC00283, AP005329.2, HS3ST5, SLC22A8, AC006213.4, MRPL40, HCN2, ENSG00000248448, CA1, NOL4L-DT, PLCE1, LRP2BP, SLC25A5-AS1, RNF122, AL138995.1, SLC9B1P3,
ENSG00000224441, ENSG00000237077, AP001160.2, ENSG00000266473, ENSG00000239622, TWSG1-DT, VWA1, OR8G2P, PIERCE2, ENSG00000237158, ENSG00000228536, ENSG00000283659, LINC00294, RNU6-421P, ENSG00000232081, VIM-AS1, LPAR6, TMED4, ENSG00000279222, AC073288.2, ENSG00000279172, ENSG00000228860, RPL26P35, ZNF833P, RNA5SP198,
AC100775.1, ITPRIPL2, RN7SL198P, SLC1A4, ADAM3A, DUSP22, CR559946.2, GAR1-DT, LZIC, INTS8, LINC02571, ENSG00000228042, HTRA2, ENSG00000225416, NTF4, RNU6-797P, GOSR1, HYDIN, MYO7B, AL358332.1, ENSG00000229921, MIR4727, MZT2B, ENSG00000250159, ENSG00000283518,
ENSG00000241295, ENSG00000240960, MIR4770, AC008154.2, AKR1D1, WIPI2, NFIC, SNORD114-12, AL121790.1, MT-ND1, TRIM16, ENSG00000256748, GPS2P1, PCDHGA2, WTIP, ENSG00000256661, MIR3154, LOC100859919, ENSG00000272801, RN7SL523P, MIR8078, OCRL, SH3GL2, MFSD8, ENSG00000223825,
CASP7, CST4, LRP10, AC022001.2, CBR3-AS1, ENSG00000229140, DGKG, MIR9-1HG, RPS18P11, IGKV3OR22-2, BCS1L, EIF3LP1, AL034550.1, ENSG00000163156, ENSG00000235629, H1-3, LINC03043, ENSG00000254929, ENSG00000275613, PDGFC, ENSG00000270204, ENSG00000280168, SEC23B, LOC105375826, DRC9,
SEPTIN2P1, ENSG00000248717, APCDD1L, ENSG00000230918, TLNRD1, GALNT5, ENSG00000237553, ENSG00000241754, LOC105375342, TRAV35, COXFA4L2, IGFL1P2, SULT1C3, ENSG00000224344, LOC124900275, ENSG00000278643, EVA1C, AC098484.2, TCEAL8, ENSG00000259925, RPS4Y1P1, ENSG00000232576, AC119396.1, SULF1, LOC100420800,
CCR5, AC005944.1, FCN2, EPB41L3, ENSG00000250740, INHBE, TRAJ38, ENSG00000271466, AC010267.1, TLX3, RNU6ATAC6P, MYD88, LINC01717, TH2LCRR, ZSWIM8, ATP5PDP1, CLDN15, IGHV7-27, ENSG00000233109, ENSG00000278421, CCNG2, ENSG00000280117, ENSG00000234515, AC090340.1, ITGBL1,
CMTR2, TRIP13, ENSG00000279691, EXOC7, TMC5-AS1, EGFR-AS1, LINC00320, CERS5, AP001178.3, ENSG00000253346, BARHL2, FAM204CP, ENSG00000283230, MIR4265, ENSG00000239210, MTHFD2P1, FKBP1B, CSRP1, MIR4293, RN7SL615P, ENSG00000263366, HTRA3, LINC02641, NEUID, ENSG00000225118,
ENSG00000255193, SBDS, MNS1, NGFR, FTCD-AS1, RPL21P102, CCDC13-AS1, ENSG00000254850, PDIA4, PRKCD, ENSG00000260641, RPL23AP3, PITPNM1, SF3A2, ENSG00000118990, RPL7AP35, KPNA4, ENSG00000224497, DMRTB1, ENSG00000199640, MNT, ENSG00000237021, RPS18P2, SH3RF2, IGHV3-72,
RNU6-448P, AK2P1, DGKZ, ZFAND2A, ENSG00000260413, ART4, ENSG00000262420, ZNF521, MPPE1, LOC105373223, RNA5SP48, RAI14, PPFIA2-AS2, SLC35F6, AGRP, ENSG00000242444, ENSG00000255007, RNU6-708P, CYP2C18, RPS4XP3, AD000671.3, CHDH, TRBV9, HSP90AA1, TRGJP2,
MIR6880, AL139288.1, XIST, PLCB1-IT1, METTL18, ENSG00000225650, ACTR3P2, FBRS, LINC00415, RAD51C, ENSG00000271187, ENSG00000214546, EPHA1, ZNF516-AS1, FBXO11, BMERB1, PCARE, SIRPB2, AC018878.1, SMC2, LRRC37A16P, DESI1, SFT2D3, NDUFC2-KCTD14, NARS2-AS1,
LINC01888, SMIM28, CPVL, GPATCH2, LINC02521, AC008940.1, RNU7-10P, AL034428.1, LRRC37A15P, FLI1, ENSG00000275681, RNU5A-7P, MCEMP1, ENSG00000225931, MIR218-2, RSC1A1, PRPS1, PGAP3, AP001094.1, ENSG00000228169, ZNF649-AS1, ANO8, RNU6-169P, LINC03021, ENSG00000279699,
B9D1, ENSG00000279024, CALM3, LINC00989, ENSG00000231207, CLTC, RASL10B, CTDSPL2, AC093074.1, FAM162B, ENSG00000227586, ENSG00000251038, AC124944.1, ABLIM1, ENSG00000248727, ENSG00000213126, NNAT, DCTN6-DT, ENSG00000258336, OR7E136P, AL583852.1, RRP12, VAC14-AS1, AC004918.4, ZFTRAF1,
MRPS21P8, TBC1D15, ENSG00000273088, ZNF232-AS1, GJD4-AS1, ENSG00000283179, AL008723.2, AC092447.4, IFT81, MRPL14, NEIL3, VPS13C, TPD52L2, LINC01317, AC006058.3, ZNF790-AS1, RPS4XP19, PF4, RN7SL172P, SELENOV, JPH2, SMPD3, RPL12P23, TCAF1, IGKV1D-8,
AL161729.3, SYT17, FAM174A-DT, HIVEP2, MIR6728, AL157371.1, ENSG00000235645, RPL32P6, KRT25, CENPPP1, ENSG00000260240, MED29, STRC, TARBP2, UBC, UROD, DMXL2, UBE2V1P7, ENSG00000215512, NCOA3, POTEA, AGTPBP1, ENSG00000225880, MTND4LP11, ENSG00000272192,
LOC100422020, ENSG00000237127, SRRM5, AC138932.2, GNB2, HLA-DMB, AL139021.1, SNORA61, GIMAP7, C1orf159, ALKBH3-AS1, USP6NL-AS1, ENSG00000240704, KRT18P57, C2orf92, APBA2, SNORA74B, RN7SL793P, VN1R40P, FAM237A, CDK19, ENSG00000228917, ST3GAL5, TIMM8B, RAP2CP1,
ENSG00000240002, ITFG2, ENSG00000260572, ENSG00000233327, ENSG00000279017, PSMC1, ENSG00000229922, RN7SL444P, AL078645.1, ENSG00000250770, AMIGO3, ENSG00000229694, AC026765.2, LTO1, XXYLT1, RASGRF1, ENSG00000251325, LAP3P2, LOC124900220, ENSG00000237200, ENSG00000254638, TSEN2, AL358176.4, LINC01954, MOSPD2,
AGTRAP, ENSG00000280376, RPL18P10, CDH23, ENSG00000267582, RNU6-783P, AP001117.1, ENSG00000225549, AL592114.3, CD200, ENSG00000257364, HEBP2P1, SMC3, SEC14L2, AC233702.9, SRGAP2C, ZNF284, EIF4BP8, LRRC46, ENSG00000263029, MIR367, PRKRIP1, AL354892.2, OR7M1P, ENSG00000204422,
RGL4, PPP2R2D, MT1X, EFHD1, DUX4L47, AC015871.4, ETV2, ENSG00000234692, MANCR, ENSG00000235685, ENSG00000278928, PLAAT2, SMIM22, OR7E25P, AC103855.3, TPT1, ENSG00000249020, ENSG00000228252, VAMP2, PGBD2, ENSG00000240490, SNORD115-31, ENSG00000257644, ENSG00000233871, DUOXA2,
LINC02762, ENSG00000223714, ENSG00000270090, LINC02128, AC002398.2, GUSBP11, OR7E14P, RNU6-275P, DSCR9, PRMT9, AC087392.5, ENSG00000248846, AL136531.1, TUNAR, LMAN2, FREM2, ENSG00000233929, ENSG00000281938, RNA5SP19, RSPO2, ENSG00000253290, GGTA1, ENSG00000259457, BLVRBP1, MTHFS,
ENSG00000258186, PRTFDC1, TAF12, ENSG00000244358, ETF1, MRPL42, TLK2, FGL1, STRN, DMBT1L1, MICB, DDIT4L, MIR429, AC104758.2, GAP43, TRAV41, ZNG1C, LOC100420423, ST7L, ENSG00000235237, PTRH1, GM2AP2, ENSG00000243961, RC3H1-DT, RNU4-11P,
ENSG00000256103, RN7SKP289, FKBP14, MYPOP, LINC01485, AC144831.1, ENSG00000259996, ENSG00000281182, ZNF276, ZFAND3-DT, PIERCE1, ENSG00000236065, ENSG00000188646, FLNB-AS1, ENSG00000263809, JTB-DT, ENSG00000259236, GRM3, MIR597, ARHGEF26-AS1, SLC12A1, LRRC28, LINC03107, ALDH1L1-AS1, IRF2BPL,
AL031848.1, ENSG00000243022, PMPCA, POLG, AC068790.9, AC005632.3, FSAF1, TRPV3, HNRNPUL1, ENSG00000249721, MIR4756, RNU6-1340P, AL392046.1, C7orf25, AC102941.1, FAM168B, ENSG00000267745, TRBV4-1, ENSG00000223586, LOC101927410, RPL7AP38, SNRPC, FAM216A, RPS9P2, ERI2,
TOX2, HNRNPM, TSPAN16, ENSG00000219758, FAM135A-AS1, CEP97, ENSG00000249412, PIK3R4, DUSP13B, CRLS1, AC103724.3, MIR4304, IL6ST-DT, SSBP3P6, IGHG4, FAM110D, RNU6-1091P, DCTN5, LOC100418888, ENSG00000268581, AC044849.1, ENSG00000213778, DOK4, AC016745.2, MYCNUT,
DENND11, PCDH9, ENSG00000228037, SNORD18B, NDUFB3, ENSG00000267852, PFKFB2, AC104461.1, ENSG00000235050, ENSG00000224620, ZHX1-C8orf76, PLK1, SLC39A5, ENSG00000231300, ZNF773, MLXIPL, AC018716.1, AL445645.1, ASB5, CRELD2, ENSG00000259346, DNM1P46, AMY2B, RPS6P8, PCDHGA7,
CLYBL-AS1, ENSG00000260908, MAP2K5, GPN3, POLDIP2, ENSG00000277466, CFAP53, MARCHF8, MIR4632, SLFNL1, ENSG00000261045, MIR1537, TBC1D26, ENSG00000234932, LILRB5, ENSG00000255916, LOC105371899, PMP2, RNU4-40P, AL031186.1, LEPR, HTRA1, CCDC102A, AL354949.1, SCDAL,
JUNB, AL121672.3, AC063948.1, NKG7, USP20, RNF19A, ATP5PBP2, TRBV30, RNA5SP469, AFM, ENSG00000258018, AC092747.1, SNORD115-3, ENSG00000234279, HTR3A, CYP11A1, CEACAM22P, INSL6, KCNE3, RASL11A, NUP35, C11orf98P3, TIMD4, ENSG00000230061, AKR7A2,
LINC01852, ZKSCAN4, GRB10, RN7SL446P, AC024060.1, JAKMIP1, LOC101927131, AP006287.2, AGAP11, LGALS3BP, ENSG00000249495, FRY, ENSG00000211674, ABCA5, LOC105376567, FGF21, ENSG00000267059, PXDC1, C2orf68, HEXB, GRK4, ENSG00000256514, ACTBP12, ENSG00000250651, DNAJB1,
NUP107, ENSG00000253660, RN7SL176P, UTS2R, AL162274.2, C2CD2, ENSG00000228928, STRADA, ENSG00000261439, RYK, TRIM41, PTGES3L-AARSD1, DIAPH2-AS1, LARP4B-DT, GPR50, FBXO43, NTAN1P3, ATP6V0C, ABCA4, ENSG00000281721, ENSG00000203498, LINC00841, DLX5, ENSG00000256951, HNRNPKP1,
CLCN4, AC025575.2, ENSG00000261582, SIGLEC12, ENSG00000230823, ENSG00000279909, GTF2H5, CSRNP3, FAM234A, PGBD1, TMEM218, ENSG00000232633, AC068234.3, CEP120, RALB, AL137009.1, RPL7AP20, PPIF, DPH7, UGDH-AS1, CST11, TRMT9B, LINC01668, RNU6-20P, AC005379.1,
ENSG00000257935, CRPPA-AS1, ENSG00000268336, ENSG00000233124, PDCD11, TEKT4P3, RABGEF1P2, LKAAEAR1, GLO1, AL360091.2, TEC, AC124312.3, ENSG00000229593, NUP133, RPS15P4, TRAJ56, PPA1, ENSG00000267165, ZNF624, H3P15, GLP2R, MIR4300HG, IGHV3-52, CEP57L1, ZNF503,
MPC2, GRIN2C, ENSG00000221562, ENSG00000278894, LOC124900883, VOPP1, ENSG00000196266, MRPS10P2, LIG4, ENSG00000179342, WHRN, TMEM68, MIR646, ENSG00000279455, AL035541.1, MTG2, LOC105379327, RN7SL431P, ATP4A, KRI1, AL139824.1, WASF1P1, ENSG00000249743, AL592295.4, C1orf87,
ENSG00000213866, RNU7-175P, VSTM1, GSK3B-DT, ELAVL4-AS1, LINC01159, RN7SKP210, NEK6, MIR4739, AC008753.2, PHKG2, AC114760.2, AC020743.2, CLDN6, MAST1, UNC80, EXOC1, TTC21A, ENSG00000214289, TTBK2, ENSG00000230322, RNU6ATAC16P, LINC01148, PNPLA7, SORD2P,
NAT10, ENSG00000224594, LOC124900638, RPS15AP15, AC135507.1, GINS3, LOC124900457, ENSG00000279384, AC016590.1, CSF2, ENSG00000280671, LOC110467522, AL031599.1, RN7SKP182, ENSG00000271361, ENSG00000256672, VN1R35P, CRTAM, ENSG00000278050, ENSG00000232757, MCUR1, LOC105373100, HMGN3-AS1, GAPDHP74, ENSG00000241532,
RN7SL775P, PPIAP86, MGAT5B, AC105227.1, ENSG00000266673, ENSG00000236988, TEX26-AS1, MIR3116-1, SLC39A11, SLC22A6, CD300A, ENSG00000240163, TCF7L1-IT1, TM4SF18-AS1, AC135048.3, TEX13D, GPR150, GPR25, FOXN3-AS1, WNT2, IGHV3-32, ENSG00000231346, AC068790.2, PYGO2, AP001922.2,
PPIAP76, ENSG00000251438, BMS1P1, ENSG00000283065, AC008525.2, ENSG00000232460, SPACDR, LOC124900228, CEBPZ, AC068112.1, AP003555.2, TBC1D8-AS1, MTF2, RPL4P1, GPX1, AC007126.1, ENSG00000279485, RD3, PRRX2-AS1, ENSG00000242094, RN7SKP183, LINC03152, ZFYVE16, ENSG00000177173, AC009498.1,
LINC02168, KLHL1, WDR47, RNU6-415P, AC106052.1, SCIMP, ENSG00000220745, SNORA40, MYEOV, AC006994.2, ENSG00000250923, ENSG00000259316, KRT10-AS1, HECA, MYCBP2, PAF1, RPL29P2, SDK1, GAS6-DT, SLC32A1, AC006547.2, ENSG00000258513, ZIK1, SLIT1-AS1, GYG2,
COPS8-DT, RNA5S6, AC092490.2, Z82202.1, DLX3, SORL1, ST20, LINC01290, ENSG00000229559, NACAP5, ZNF280A, AC009268.2, AC021678.2, S100A10, AC004067.1, RTP5, ENSG00000267113, AC078962.3, ADAMTS8, ASPH, MMADHC-DT, E2F4, AC114284.1, LOC124904411, UBE2W,
RNA5SP256, TAS1R1, AL360012.1, MYLIP, ENSG00000281273, STAB2, LINC00160, HCG18, TPX2, HSPG2, NEK2, AL360270.1, SSBP1, DES, MIR4316, LCT, SPI1, LUCAT1, KRTAP25-1, CCAR1, AC007292.3, ENSG00000254270, ENSG00000231622, CCDC18, DPYD-AS1,
RNA5SP512, AC007938.1, ZBED1, ENSG00000279021, CCZ1B, COMMD4, MICAL3, ATP8B4, ENSG00000235991, ENSG00000273047, TUSC1, ENSG00000235734, DDX11L2, PRDM6-AS1, LOC107985049, LINC00629, LOC93429, ENSG00000263788, NDUFA3, UBE4A, RN7SL771P, RNU6-263P, CHRM2, RPS14P10, MAVS
